iModulon: CbrB iModulon
Species: Pseudomonas aeruginosa PAO1
Database: iModulonDB, dataset precise411
Regulator: CbrB
Function: Polyamine catabolism
Category: Amino Acid and Nucleotide Biosynthesis
Overlap with the known regulon: precision 18%, recall 38%
Method: independent component analysis of an RNA expression compendium
Expression variance explained: 0.53%

Member genes:
- gabD (PA0265): glutarate-semialdehyde dehydrogenase DavD [Energy production and conversion]
- PA0266: 5-aminovalerate aminotransferase DavT [Amino acid transport and metabolism]
- spuI (PA0296): glutamine synthetase [Amino acid transport and metabolism]
- spuA (PA0297): glutamine amidotransferase [Function unknown]
- spuB (PA0298): glutamine synthetase [Amino acid transport and metabolism]
- spuC (PA0299): aminotransferase [Amino acid transport and metabolism]
- PA1742: amidotransferase [Nucleotide transport and metabolism]
- PA2040: glutamine synthetase [Amino acid transport and metabolism]
- PA2041: amino acid permease [Amino acid transport and metabolism]
- PA2776: hypothetical protein [Amino acid transport and metabolism]
- PA3356: hypothetical protein [Amino acid transport and metabolism]
- PA5309: oxidoreductase [Amino acid transport and metabolism]
- PA5312: aldehyde dehydrogenase [Energy production and conversion]
- PA5313: omega amino acid--pyruvate transaminase [Amino acid transport and metabolism]
- PA5314: hypothetical protein [Function unknown]
- PA5522: glutamine synthetase [Amino acid transport and metabolism]
- PA5523: aminotransferase [Amino acid transport and metabolism]
